Necora puber: curated Gene Ontology annotations
Source: UniProt-GOA
Evidence codes: IDA direct assay

extracellular region (cellular component, GO:0005576)
- P84846 (Hemocyanin subunit 1): located in, IDA
- P84847 (Pseudohemocyanin): located in, IDA
